Organism: Danio rerio
Source: Gene Ontology annotations
Aspect: molecular function
Evidence codes: IBA biological aspect of ancestor; IEA electronic annotation; ISS sequence or structural similarity

Genes annotated directly (4):
- ch25hl1.1 (cholesterol 25-hydroxylase like 1, tandem duplicate 1): enables, IBA
- ch25hl1.2 (cholesterol 25-hydroxylase like 1, tandem duplicate 2): enables, IBA
- ch25h (cholesterol 25-hydroxylase): enables, IBA
- msmo1: enables, IEA; ISS; IBA

GO term: C-4 methylsterol oxidase activity
Catalysis of the reaction: 4,4-dimethyl-5alpha-cholest-7-en-3beta-ol + 6 Fe(II)-[cytochrome b5] + 5 H+ + 3 O2 = 4alpha-carboxy-4beta-methyl-5alpha-cholest-7-ene-3beta-ol + 6 Fe(III)-[cytochrome b5] + 4 H2O.
Identifier: GO:0000254
Synonyms: 4-methylsterol oxidase activity
Parent terms: is a oxidoreductase activity, acting on paired donors, with incorporation or reduction of molecular oxygen, another compound as one donor, and incorporation of one atom of oxygen
